TCF3 (transcription factor 3) (part 4 of 7)
Homo sapiens, UniBind robust binding sites

Method: ChIP-seq peaks with a well-placed motif match, within 1000 bases of a transcription start site; from most of the collection's experiments

Genes with a site, most supported first, continued:
NIT2, TMEM45A, PCNP, ZBTB11, ZBTB11-AS1, NXPE3, ALCAM, ENSG00000242759, LINC00635, PHLDB2, ABHD10, RMP64, NEPRO-AS1, SPICE1, ENSG00000285943, ZBTB20, AC026341.1, ENSG00000288896, COX17, RABL3, GTF2E1, STXBP5L, AC072026.2, CD86, KPNA1,
LOC107984000, PARP9, DTX3L, SEMA5B, SEC22A, HACD2, ENSG00000239523, SLC12A8, ZNF148, ENSG00000289324, OSBPL11, LOC105374088, ENSG00000243016, LINC01471, MCM2, ABTB1, LOC124900558, RAB43, ISY1, ISY1-RAB43, ENSG00000288996, CNBP, LOC105374101, H1-10, MBD4,
IFT122, TMCC1-DT, ATP2C1, ASTE1, NEK11, CDV3, SRPRB, AC080128.2, RYK, ANAPC13, CEP63, ENSG00000288700, STAG1, STAG1-DT, CEP70, SLC25A36, PXYLP1, KRT18P35, RASA2, ATP1B3, TFDP2, PLS1, U2SURP, U2SURP-AS1, PLSCR2,
CPA3, TSC22D2, MED12L, P2RY14, P2RY1, ENSG00000290079, SSR3, LINC02029, LINC00881, ENSG00000289409, LINC00880, RNA5SP146, AC092944.1, GFM1, LXN, MFSD1, AC080013.5, NMD3, LINC01322, ENSG00000206120, MYNN, ENSG00000244039, SEC62, FHL1P1, PRKCI,
SKIL, EIF5A2, AC061708.1, TNIK, ENSG00000279673, FNDC3B, TNFSF10, NCEH1, AC108667.2, TBL1XR1, ZNF639, MFN1, GNB4, FXR1, DNAJC19, SOX2-OT, ATP11B, ENSG00000240063, DCUN1D1, SNHG33, MAP6D1, VWA5B2, POLR2H, VPS8, SENP2,
DGKG, DNAJB11, TBCCD1, EIF4A2, AC112907.3, ST6GAL1, RPL39L, BCL6, ENSG00000224187, CLDN1, OPA1, EEF1A1P23, LOC102724877, AC117469.1, GP5, FAM43A, XXYLT1, AC124944.3, ENSG00000224614, ENSG00000289747, UBXN7, UBXN7-AS1, RNF168, NAA50P2, FBXO45,
WDR53, NRROS, ENSG00000288990, NCBP2, NCBP2AS2, MELTF-AS1, BDH1, DRC9, LMLN, ENSG00000226435, ENSG00000291192, AC079140.6, ZNF141, ABCA11P, PIGG, PDE6B, AC139887.1, TMEM175, GAK, ENSG00000215367, CTBP1, UVSSA, NSD2, CFAP99, RNF4,
FAM193A, ENSG00000249673, MSANTD1, LINC02171, EVC2, EVC, CRMP1, MAN2B2, MRFAP1L1, BLOC1S4, KIAA0232, CFAP184-OT1, ENSG00000290015, SLC2A9, HS3ST1, ENSG00000287778, RAB28, CPEB2, FGFBP2, TAPT1, TAPT1-AS1, QDPR, NCAPG, DCAF16, ENSG00000289201,
ANAPC4, TLR10, TLR1, KLHL5, RFC1, LIAS, RPL9, RBM47, TMEM33, ENSG00000249771, BEND4, GUF1, GNPDA2, CORIN, NIPAL1, CNGA1, OCIAD2, DCUN1D4, SGCB, AC104066.4, FIP1L1, ENSG00000282278, KIT, SRD5A3, ENSG00000288695,
CLOCK, ENSG00000272969, EXOC1, AASDH, ENSG00000269921, PAICS, PPAT, SPINK2, AC009570.1, MOB1B, MOB1B-AS1, ANKRD17, CXCL2, ENSG00000289241, BTC, PARM1, PPEF2, NAAA, SOWAHB, SEPTIN11, ENSG00000289586, FRAS1, ANXA3, BMP2K-DT, PRDM8,
HNRNPDL, ENOPH1, LIN54, COQ2, KLHL8, SPP1, PKD2, ENSG00000289034, AC131944.1, HERC5, HERC3, ATOH1, PDLIM5, BMPR1B, STPG2, RAP1GDS1, ENSG00000214559, ENSG00000289532, EIF4E, AC019131.1, ADH5, LOC100507053, DAPP1, DNAJB14, CISD2,
SLC9B1, CXXC4-AS1, TET2, PPA2, NPNT, HADH, LEF1, SEC24B, SEC24B-AS1, CASP6, GAR1, GAR1-DT, RN7SL275P, AP1AR, ENSG00000260526, NEUROG2, NEUROG2-AS1, ANK2, USP53, ENSG00000178636, ARLN, PDE5A, MAD2L1, ENSG00000250938, BLTP1,
SPRY1, ENSG00000248394, PGRMC2, C4orf33, SLC7A11, NOCT, RAB33B, RAB33B-AS1, ENSG00000286320, MAML3, ELMOD2, RNF150, IL15, INPP4B, GAB1, ENSG00000245112, GUSBP5, RN7SKP235, OTUD4, ENSG00000151611, LSM6, SLC10A7, ARHGAP10, RFPL4AP4, FHIP1A,
ENSG00000248571, ARFIP1, TIGD4, ENSG00000287642, PLRG1, GLRB, ETFDH, C4orf46, PPID, APELA, CBR4, ENSG00000251445, NEK1, HPF1, SAP30, SAP30-DT, FBXO8, CEP44, NEIL3, DCTD, WWC2, WWC2-AS2, ING2, ING2-DT, ENSG00000249096,
ENSG00000271538, LINC01093, SNX25, CFAP97, ANKRD37, CCDC110, ENSG00000249679, SORBS2-AS1, FRG1, FRG1-DT, SDHA, CCDC127, ENSG00000286001, ENSG00000248925, PDCD6, PDCD6-AHRR, BRD9, TRIP13, AC122719.3, ENSG00000188002, SDHAP3, MRPL36, LOC124901165, ICE1-DT, ICE1,
NSUN2, SRD5A1, CCT5, ATPSCKMT, MARCHF6-DT, DAP, DAP-DT, ZNF622, ENSG00000289112, RETREG1-AS1, LINC02217, PDZD2, GOLPH3, ENSG00000272086, MTMR12, TARS1, ENSG00000249572, SPEF2, NIPBL, NIPBL-DT, CPLANE1, CPLANE1-AS1, GDNF, RICTOR, ENSG00000289196,
PTGER4, ENSG00000289540, FBXO4, ENSG00000286656, ENSG00000289206, ENSG00000177738, ENSG00000251131, CCL28, TMEM267, AC114956.3, C5orf34, AC114956.1, PAIP1, MOCS2, MOCS2-DT, SNX18, AC034238.2, MTREX, DHX29, IL6ST, IL6ST-DT, MIER3, DEPDC1B, ENSG00000287434, KIF2A,
ENSG00000288643, SREK1IP1, CWC27, NLN, SGTB, AC010280.1, ENSG00000244061, FCHO2, ENSG00000272081, ANKRA2, UTP15, ENC1, ANKRD31, HMGCR, AC008897.2, POC5, AGGF1, ENSG00000285000, ZBED3, ZBED3-AS1, WDR41, ARSB, JMY, TENT2, CKMT2-AS1,
AC026726.1, AC123595.1, AC123595.2, NR2F1-AS1, MCTP1, ARSK, AC008840.1, FABP5P5, RGMB-AS1, CHD1, LOC100289230, FAM174A, FAM174A-DT, EFNA5, PJA2, MAN2A1, NREP, EPB41L4A-DT, APC, REEP5, TRIM36, PGGT1B, AC008494.3, SEMA6A-AS2, SNX2,
LMNB1, LMNB1-DT, MARCHF3, AC011416.3, HINT1, ENSG00000290020, RAPGEF6, ACSL6, SLC22A4, RAD50, ENSG00000230612, KIF3A, SEPTIN8, SHROOM1, ENSG00000288758, AC010307.3, VDAC1, MIR3661, ENSG00000272772, CDKL3, UBE2B, ENSG00000273345, JADE2, TXNDC15, PITX1,
AC008406.3, MACROH2A1, VTRNA2-1, Vault-3, KDM3B, REEP2, HSPA9, CTNNA1, CTNNA1-AS1, MATR3, PROB1, SPATA24, DNAJC18, SMIM33, CXXC5, PURA, CYSTM1, HBEGF, ANKHD1, ANKHD1-DT, ANKHD1-EIF4EBP3, EIF4EBP3, TMCO6, VTRNA1-1, ENSG00000292256,
DIAPH1, ENSG00000289478, PCDH1, AC005740.4, PCDH12, GNPDA1, NDFIP1, SPRY4, LINC01844, AC005592.2, ARHGAP26, AC008652.1, ADRB2, AFAP1L1, GRPEL2, ENSG00000285736, CSNK1A1, ARHGEF37, RNU6-588P, PPARGC1B, MIR378A, HMGXB3, TIGD6, ENSG00000254333, NDST1,
SYNPO, SYNPO-AS2, SMIM3, ANXA6, AC008641.1, SLC36A1, ATOX1, G3BP1, LOC100652758, MFAP3, FAM114A2, GALNT10, LARP1, GEMIN5, ENSG00000253261, NIPAL4, ENSG00000285868, CLINT1, RNF145, AC134043.2, TTC1, MIR3142HG, HMMR, NUDCD2, WWC1,
LINC01366, KCNIP1, RANBP17, FGF18, UBTD2, DUSP1, LOC105377730, BNIP1, ENSG00000253172, STC2, BOD1, ARL10, FAF2, RNF44, CDHR2, UNC5A, LMAN2, ENSG00000246334, ENSG00000279821, PDLIM7, NHP2, ENSG00000289726, AC008659.1, CCDC86P2, ZNF354B,
RUFY1, HNRNPH1, HMGB3P22, MAML1, MGAT4B, SQSTM1, ENSG00000285865, RASGEF1C, MAPK9, MAPK9-DT, LINC00847, HEIH, ENSG00000250222, TRIM7, AC008443.4, MIR4638, TRIM41, ENSG00000285578, AL357054.4, ENSG00000230438, TUBB2B, AL138831.2, ENSG00000288904, PRP4K, AL138831.1,
ECI2, ECI2-DT, AL136309.4, RPP40, LYRM4-AS1, NRN1, F13A1, AL031123.5, AL158817.1, SSR1, ENSG00000230570, TXNDC5, TMEM14C, SMIM13, THAP12P5, HIVEP1, NOL7, ENSG00000261071, RANBP9, AL353152.2, JARID2, JARID2-AS1, RNU6-1114P, NUP153, ENSG00000272269,
TPMT, E2F3, ENSG00000289981, C6orf62, ENSG00000288851, LINC02828, GMNN, RIPOR2, CMAHP, CARMIL1, H3C1, H3C2, H3C3, H2AC6, H2BC4, ENSG00000291336, H2BC5, ENSG00000289117, H3C4, H2AC7, H2BC7, ENSG00000282988, H2BC8, H2BC9, H3C8,
H3C9P, ABT1, LINC00240, H2BC11, ENSG00000290009, LINC01012, H3C10, H1-5, H3C12, OR2B2, ZSCAN16, ENSG00000289467, ZSCAN23, LINC02569, PPT2, PPT2-EGFL8, LOC100507547, ENSG00000285085, ENSG00000289975, HCG25, DAXX, LINC00336, ITPR3, KRT18P9, NUDT3,
SNRPC, BLTP3A, MIR7111, ARMC12, ENSG00000232909, CLPS, LHFPL5, MAPK14, BRPF3, ENSG00000246982, STK38, CPNE5, PI16, MTCH1, PIM1, TBC1D22B, TMEM217, TMEM217B, ZFAND3, KCNK5, KCNK17, ENSG00000237947, NFYA, OARD1, TRERF1,
RPL7L1, PEX39, PEX6, CUL7, MRPL2, KLC4, PTK7, XPO5, POLH, MAD2L1BP, GTPBP2, VEGFA, LINC03040, MIR4647, DRC5, CDC5L, RUNX2, ENSG00000271857, EFHC1, PAQR8, GSTA4, RN7SK, ELOVL5, GCLC, DST,
RAB23, KHDRBS2, ENSG00000262651, PHF3, LMBRD1, SDHAF4, OGFRL1, KCNQ5, ENSG00000285844, KHDC1, CD109, CD109-AS1, CDC50A, TMEM30A-DT, SENP6, IRAK1BP1, TTK, DOP1A, CEP162, NT5E, ENSG00000271793, SNHG5, LOC124901355, ENSG00000111850, ENSG00000213204,
CFAP206, ORC3, RARS2, RNGTT, ENSG00000289931, RRAGD, ENSG00000260271, ENSG00000289988, NDUFAF4, FAXC, HACE1, ENSG00000271099, POPDC1, POPDC1-AS1, RTN4IP1, QRSL1, BEND3, SCML4, ENSG00000287044, SESN1, CEP57L1, CD164, AL359711.2, MICAL1, METTL24,
SLC16A10, TRAF3IP2, TUBE1, FAM229B, ENSG00000228624, DSE, RWDD1, ENSG00000289304, ASF1A, FAM184A, HDDC2, HEY2, ENPP1, CCN2, ENSG00000280155, ENSG00000290029, HBS1L, LOC124901405, ENSG00000236703, BCLAF1, LOC124901408, MAP7, MAP7-AS1, MAP3K5, PEX7,
IFNGR1, LOC124900217, REPS1, HECA, TXLNB, CITED2, HIVEP2, ENSG00000229017, AIG1, FUCA2, LTV1, PLAGL1, ENSG00000276680, SF3B5, STX11, UTRN, AL024474.2, RAB32, AL138916.1, ENSG00000219487, PPIL4, KATNA1, LATS1, LOC645967, LRP11,
RAET1E-AS1, RAET1E, ENSG00000285991, PLEKHG1, AL450344.3, FBXO5, AL080276.2, LOC101928868, ENSG00000288520, TFB1M, TMEM242, ENSG00000271040, EZR-AS1, AL627422.2, OSTCP1, TAGAP, ENSG00000288845, PACRG, PRKN, PACRG-AS3, PRR18, MPC1, AFDN, LINC01558, PHF10,
AL354892.1, AL354892.2, TBP, PDGFA-DT, PRKAR1B, MIR339, AC073957.1, CHLSN, MICALL2, ENSG00000225981, MAFK, MAD1L1, NUDT1, MRM2, ENSG00000286192, SNX8, EIF3B, AMZ1, GNA12, RADIL, RBAK, RBAK-RBAKDN, WIPI2, ACTB, RNF216,
ENSG00000235944, ENSG00000291099, USP42, CYTH3, FAM220A, SMIM10L3, GRID2IP, ZDHHC4, LOC124901582, ZNF12, ENSG00000290835, ICA1, ENSG00000229970, ENSG00000244239, CRPPA, TSPAN13, LOC101927609, ENSG00000283321, ITGB8, ENSG00000290069, RAPGEF5, IGF2BP3, PALS2, GSDME, SPMIP4,
NFE2L3, CBX3, HNRNPA2B1, SNX10, LINC02981, HOXA1, HOTAIRM1, ENSG00000276528, HIBADH, CREB5, SCRN1, FKBP14, PLEKHA8, MTURN, LOC105375216, AC007036.3, NOD1, GARS1, ENSG00000237004, KBTBD2, RP9P, NT5C3A, RP9, DPY19L1, ENSG00000287249,
HERPUD2, EEPD1, MATCAP2, ANLN, SFRP4, EPDR1, TRGV7, TRG-AS1, TRGV5P, TRGV1, RALA, AC004837.4, CDK13, ENSG00000259826, MPLKIP, SUGCT, INHBA, C7orf25, MRPS24, URGCP, URGCP-MRPS24, POLM, NUDCD3, DDX56, PURB,
AC004854.2, MYO1G, FASTKD4, ENSG00000289251, HUS1, FIGNL1, ENSG00000290114, VOPP1, ZNF92, LINC03006, ASL, RABGEF1, AC027644.3, ENSG00000291153, PMS2P4, AUTS2, CT66, CALN1, BCL7B, CLDN4, LIMK1, AC211433.2, GTF2I, RHBDD2, TMEM120A,
HSPB1, GSAP, ENSG00000273341, APTR, PHTF2, TMEM60, DBF4, SLC25A40, SRI, FZD1, GATAD1, TMBIM7P, CDK6-AS1, VPS50, ENSG00000231170, SLC25A13, SEM1, LMTK2, BRI3, BAIAP2L1, ARPC1A, ENSG00000284292, LOC105375421, PTCD1, CPSF4,
ZKSCAN5, ZBED8L, LOC105375423, AC073842.1, CASTOR3P, ZCWPW1, MEPCE, LRCH4, FBXO24, POP7, MUC12-AS1, TRIM56, VGF, FIS1, LRWD1, MIR5090, ARMC10, KMT2E, ENSG00000239569, PUS7, ATXN7L1, NAMPT, NAMPT-AS1, DUS4L, COG5,
DUS4L-BCAP29, BCAP29, AC004839.2, SLC26A4, ENSG00000233705, CBLL1, CBLL1-AS1, LOC128031837, ENSG00000288640, TES, CAPZA2, ING3, FAM3C, WASL, WASL-DT, ARF5, ENSG00000292309, MIR129-1, ENSG00000289434, HILPDA, HILPDA-AS1, ENSG00000273184, IRF5, TNPO3, TPI1P2,
ENSG00000241102, SMO, AHCYL2, STRIP2, SMKR1, TMEM209, MEST, ENSG00000277269, MKLN1, ENSG00000273297, BPGM, TMEM140, AC083862.2, CNOT4, NUP205, MTPN, KIAA1549, ZC3HAV1, FMC1, FMC1-LUC7L2, KDM7A, KDM7A-DT, RNU6-797P, MKRN1, NDUFB2,
NDUFB2-AS1, BRAF, OR9A4, TCAF1, EZH2, ENSG00000286171, AC073140.2, PDIA4, ZNF786, ZNF425, ZNF783, ZNF746, ATP6V0E2, ATP6V0E2-AS1, GIMAP8, GIMAP1, GIMAP1-GIMAP5, SLC4A2, CHPF2, NUB1, GALNT11, KMT2C, FABP5P3, PAXIP1, PAXIP1-DT,
AC008060.4, RBM33, RBM33-DT, AC009403.2, NOM1, DNAJB6, LOC105375614, FBXO25, ENSG00000289473, GS1-24F4.2, XKR5, ENSG00000291048, ERI1, ENSG00000248538, ENSG00000254091, AC034111.2, FAM167A, BLK, CTSB, ZDHHC2, PDGFRL, LINC02153, NPM2, FGF17, POLR3D,
MIR320A, SLC39A14, PPP3CC, SORBS3, PDLIM2, BIN3, EGR3, TNFRSF10C, SLC25A37, KCTD9, PPP2R2A, SDAD1P1, DPYSL2, TRIM35, CLU, ELP3, EXTL3-AS1, ENSG00000285601, SARAF, AC044849.1, GTF2E2, MAK16, TTI2, SNORD13, ADGRA2,
ASH2L, DDHD2, AC084024.4, PLPP5, AC087623.2, GOLGA7, AC009630.2, GPAT4, ENSG00000253133, AP3M2, AC103724.3, RNF170, HOOK3, MIR4469, FNTA, HGSNAT, ENSG00000253186, PRKDC, UBE2V2, ENSG00000254687, TCEA1, LYPLA1, XKR4, XKR4-AS1, LINC00968,
AC068389.1, CHD7, ASPH, MIR4470, PDE7A, ENSG00000272192, ARFGEF1, ARFGEF1-DT, SLCO5A1, SLCO5A1-AS1, NCOA2, UBE2W, ENSG00000258677, ENSG00000286113, TMEM70, HEY1, LINC01607, MRPS28, TPD52, ZBTB10, AC009812.1, ZNF704, LOC105375924, FABP5, ENSG00000254027,
CPNE3, RMDN1, PARAIL, DECR1, OTUD6B, OTUD6B-AS1, PDP1, MIR378D2HG, MIR378D2, ESRP1, DPY19L4, CFAP418, CFAP418-AS1, NIPAL2, STK3, OSR2, VPS13B, VPS13B-DT, ENSG00000253395, AP003469.3, ENSG00000253669, ATP6V1C1, AP003550.1, FZD6, LOC105369147,
LRP12, EXT1, TNFRSF11B, MTBP, MRPL13, AC016405.2, ZHX2, ENSG00000272384, DERL1, AC068228.3, ZHX1, FAM91A1, ENSG00000250727, LOC101927588, SQLE, SQLE-DT, NSMCE2, WASHC5, PCAT2, CASC11, MYC, ENSG00000229140, LOC124902026, TMEM71, SLA,
AC083843.2, ENSG00000289405, KCNK9, AC107375.1, PTK2, SLC45A4, PTP4A3, AC134682.1, ARC, JRK, GLI4, RHPN1-AS1, RHPN1, GSDMD, LOC100310756, GFUS, ENSG00000181135, SCRIB, PUF60, ENSG00000287222, EXOSC4, ENSG00000290230, MIR6847, MROH1, MIR7112,
AC233992.1, DGAT1, TONSL, ZFTRAF1, AC084125.1, TMEM276, KIFC2, FOXH1, PPP1R16A, AC084125.4, RECQL4, LRRC14, ZNF251, ZNF517, ZNF7, COMMD5, ZNF252P-AS1, ZNF252P, C8orf33, KANK1, SMARCA2, RN7SL592P, VLDLR, VLDLR-AS1, PUM3,
ENSG00000289552, RFX3, ENSG00000232104, ENSG00000288963, AK3, ENSG00000220937, BRD10, MIR4665, GLDC, LINC02851, TTC39B, DENND4C, ACER2, AL391834.3, MLLT3, FOCAD, FOCAD-AS1, MTAP, ENSG00000264545, CDKN2A, CDKN2B-AS1, AL449423.1, MOB3B, ENSG00000285103, ACO1,
TZMP1, NDUFB6, B4GALT1, NFX1, AQP3, NOL6, RN7SKP114, ENSG00000232983, SIGMAR1, DNAJB5, FANCG, STOML2, ATOSB, CD72, CCDC107, RMRP, TPM2, GBA2, RGP1, CLTA, AL450267.1, AL512604.3, EBLN3P, POLR1E, FBXO10,
FRMPD1, TRMT10B, DCAF10, FRG1HP, RNA5SP283, LINC01410, AL512625.3, ENSG00000184523, AL512625.2, KLF9, LOC101927234, C9orf40, ENSG00000203321, CARNMT1, PCSK5, RFK, VPS13A, VPS13A-AS1, ENSG00000237072, TLE1, TLE1-DT, UBQLN1, UBQLN1-AS1, GKAP1, LOC124900638,
HNRNPK, RMI1, AGTPBP1, ISCA1, GAS1, CDK20, CKS2, MIR3153, AUH, NFIL3, ANKRD19P, LOC101929748, ENSG00000288271, SUSD3, LOC101927993, PTPDC1, MIRLET7A1HG, ENSG00000158169, PTCH1, AL161729.1, CDC14B, ZNF782, AL590705.1, ENSG00000254483, SUGT1P4-STRA6LP,
MIR1302-8, TMOD1, AL354726.1, NANS, CORO2A, NR4A3, ERP44, INVS, ALDOB, ENSG00000270982, SMC2, PALM2AKAP2, TXN, ECPAS, GNG10, UGCG, HSDL2, KIAA1958, ENSG00000230185, SNX30, SNX30-DT, SLC31A2, BSPRY, RGS3, AL138895.1,
WHRN, TMEM268, PHF19, C5, CNTRL, RAB14, GGTA1, LHX6, PDCL, DENND1A, OLFML2A, RPL35, PPP6C, RABEPK, HSPA5, HSPA5-DT, MAPKAP1, ZBTB43, ANGPTL2, ZNF79, CDK9, MIR3960, MIR2861, ENG, MIR4672,
ST6GALNAC6, DPM2, EEIG1, TRUB2, COQ4, SLC27A4, URM1, GLE1, SPTAN1, LOC101929270, DYNC2I2, SET, PKN3, ZDHHC12, ENSG00000223478, SPOUT1, PHYHD1, SH3GLB2, ENSG00000204055, ENSG00000179082, AL353803.2, ASB6, C9orf78, USP20, ENSG00000224988,
GPR107, ENSG00000289226, FUBP3, FIBCD1, RN7SL328P, RAPGEF1, TTF1, BARHL1, TSC1, SURF6, ADAMTSL2, FAM163B, BRD3OS, RNU6ATAC, AL669970.2, LOC105376314, CAMSAP1, ENSG00000238058, UBAC1, CCDC187, GPSM1, DKFZP434A062, DNLZ, ENSG00000289701, CARD9,
SNAPC4, SEC16A, C9orf163, NALT1, AGPAT2, SNHG7, SNORA17A, SNORA17B, ENSG00000281808, LCN10, LCN8, ENSG00000148362, UAP1L1, MIR3621, SSNA1, ANAPC2, TPRN, TUBB4B, NELFB, BX255925.4, BX255925.1, NRARP, ARRDC1, ENSG00000283411, EHMT1,
ARRDC1-AS1, MT-TT, MT-TP, ARSD, PUDP, MIR4767, TMSB4X, AC079171.1, RAB9A, GEMIN8, ZRSR2, REPS2, CDKL5, PDHA1, SH3KBP1, CNKSR2, LOC124905258, MBTPS2, PRDX4, ACOT9, SAT1, SAT1-DT, LOC127933115, EIF2S3, ZFX,
XK, ENSG00000289068, ENSG00000288856, ATP6AP2, CXorf38, MED14, ENSG00000234636, CHST7, UBA1, ENSG00000196741, ARAF, ENSG00000289890, TIMP1, ELK1, ZNF182, SPACA5, SLC38A5, TBC1D25, RBM3, AC115618.1, SUV39H1, SLC35A2, PIM2, MAGED1, SMC1A,
RIBC1, HSD17B10, HUWE1, PHF8, UBQLN2, SPIN3, FAAH2, SPIN4, AMER1, AL356317.2, MSN, YIPF6, ENSG00000289038, ZMYM3, NONO, CXCR3, XIST, ENSG00000278039, SLC16A2, NEXMIF, UPRT, PBDC1, FGF16, ITM2A, BRWD3,
LOC124905202, APOOL, ZNF711, SATL1, XKRX, GLA, HNRNPH2, ARMCX3, ENSG00000228275, TCEAL4, TCEAL3, CLDN2, ENSG00000289923, NCBP2L, PSMD10, ATG4A, ACSL4, ENSG00000289365, PLS3, WDR44, UPF3B, RNF113A, NDUFA1, STAG2, ENSG00000232412,
UTP14A, RAB33A, ZNF280C, FIRRE, STK26, RAP2C, RAP2C-AS1, MBNL3, RTL8A, ZNF449, ARHGEF6, FMR1, FMR1-AS1, ENSG00000274086, TMEM185A, MIR2114, VMA21, AF274853.1, LOC124905237, TREX2, HAUS7, ENSG00000260081, BCAP31, ABCD1, MIR3202-1,
MIR3202-2, IRAK1, FLNA, AC245140.3, RPL10, LAGE3, UBL4A, SLC10A3, G6PD, FUNDC2, CMC4, BRCC3, MTCP1, LINC01409, ENSG00000291215, FAM41C, AL645608.4, LINC02593, KLHL17, HES4, MIR200A, TTLL10-AS1, SDF4, B3GALT6, MIR6726,
ACAP3, PUSL1, MIR6727, AL139287.1, TAS1R3, DVL1, MXRA8, NDUFB4P8, MRPL20, ATAD3B, MIB2, ENSG00000269737, CDK11A, ENSG00000227775, ENSG00000290854, GNB1-DT, TMEM52, PRKCZ-DT, PRKCZ-AS1, PLCH2, HES5, AL139246.5, ENSG00000238164, TNFRSF14, ENSG00000225931,
MMEL1, AL590438.1, ENSG00000287828, AL354743.1, ENSG00000227589, TP73-AS2, GFOD3P, SMIM1, ENSG00000289893, MIR4689, NPHP4, RNF207, ENSG00000226944, HES3, GPR153, AL031848.1, ZBTB48, CAMTA1, ENSG00000237436, VAMP3, PER3, ENSG00000270330, PARK7, ERRFI1, ENSG00000238290,
SLC45A1, ENSG00000232912, RN7SL451P, LNCTAM34A, MIR34AHG, LINC02606, TMEM201, CLSTN1, AL357140.4, DFFA, PEX14, ENSG00000272078, TARDBP, EXOSC10, ENSG00000230337, DISP3, AL590989.1, FBXO2, FBXO44, DRAXIN, AGTRAP, C1orf167-AS1, NPPA, ENSG00000275915, RNU5E-1,
AL021155.5, MIIP, RN7SL649P, RNU6-777P, PDPN, KAZN, FHAD1, CASP9, AGMAT, PLEKHM2, ENSG00000224321, AL355994.3, FAM131C, EPHA2, AL451042.1, NECAP2, CROCCP3, RNU1-1, AL137802.2, ENSG00000186301, CROCCP2, RNU1-2, ATP13A2, ENSG00000288636, SDHB,
AL590644.1, PADI4, PADI6, ALDH4A1, UBR4, EMC1-AS1, MRTO4, EMC1, ENSG00000286064, RNU4-28P, MICOS10-DT, ENSG00000270136, TMCO4, RNF186-AS1, PLA2G2A, PLA2G2F, PINK1-AS, DDOST, KIF17, AL031005.2, ENSG00000186543, NBPF3, ALPL, HSPG2, MIR4418,
ENSG00000279625, EPHB2, ZNF436, ZNF436-AS1, AL109936.2, TCEA3, PITHD1, ELOA-AS1, GALE, CNR2, PNRC2, GRHL3, LINC02800, ENSG00000288982, AL445648.1, MIR6731, AL445471.2, SYF2, AL031432.4, ENSG00000284657, TMEM50A, RHCE, MACO1, LDLRAP1, SELENON,
ENSG00000223624, PAFAH2, ZNF593, UBXN11, CD52, CRYBG2, ZDHHC18, GPN2, NR0B2, KDF1, MAP3K6, WASF2, AHDC1, STX12, AL020997.2, THEMIS2, RPA2, SMPDL3B, DNAJC8, SESN2, SNHG3, SNORA73B, SNORA73A, SNORA44, AL009181.1,
MECR, PTPRU, MATN1, SDC3, RN7SL371P, SERINC2, LDC1P, ADGRB2, AL136115.3, TXLNA, DCDC2B, EIF3I, TMEM234, ENSG00000290045, MARCKSL1, TSSK3, FAM229A, ZBTB8A, SYNC, NHSL3, ENSG00000278966, AL513327.3, ZSCAN20, SMIM12, GPR199P,
ZMYM6, ENSG00000271741, SFPQ, C1orf216, AGO4, AGO1, TEKT2, LOC100128093, ADPRS, COL8A2, MNMIP1, EVA1B, LSM10, OSCP1, AL596257.1, MEAF6, GNL2, AL513220.1, CDCA8, EPHA10, MANEAL, YRDC, C1orf122, MTF1, ENSG00000230955,
FHL3, UTP11, POU3F1, MIR3659HG, MIR3659, ENSG00000238063, PABPC4, NT5C1A, HPCAL4, TRIT1, RLF, ZMPSTE24, ENSG00000259943, ENSG00000213172, ZFP69, GTF2F2P2, ENSG00000287743, CITED4, ENSG00000233118, SLFNL1, FOXO6-AS1, RNA5SP45, LOC100418723, CCDC30, YBX1,
ENSG00000285728, P3H1, C1orf50, ENSG00000283580, ZNF691, ZNF691-DT, ENSG00000288955, SLC2A1, SLC2A1-DT, TIE1, AL139289.3, MIR6734, MED8, SZT2, HYI, HYI-AS1, KDM4A, ENSG00000284989, ST3GAL3, ENSG00000288573, B4GALT2, ERI3, TMEM53, ARMH1, SNORD46,
SNORD38A, SNORD38B, ZSWIM5, LINC01144, HPDL, KLHL27, POMGNT1, LURAP1, ENSG00000225779, FAAH, MOB3C, CMPK1, SPATA6, AL391844.1, RNA5SP48, KTI12, AL445685.1, ENSG00000285839, AL513218.1, CC2D1B, AL513218.2, ENSG00000224680, GPX7, COA7, ZYG11B,
ZYG11A, ECHDC2, PODN, AL445183.1, CZIB, CZIB-DT, MAGOH, MAGOH-DT, GLIS1, IFT25, LRRC42, TCEANC2, TMEM59, MIR4781, AL357673.2, MRPL37, CYB5R5, ACOT11, PARS2, USP24, PLPP3, OMA1, AL035411.3, TACSTD2, MYSM1,
AL136985.2, LINC02777, HSD52, AC093424.1, FGGY, HOOK1, NFIA, PATJ, ENSG00000271200, KANK4, USP1, LINC00466, FOXD3, ALG6, ENSG00000228056, UBE2U, LINC01359, AK4, DNAJC6, LEPR, LEPROT, DYNLT5, DNAI4, IL12RB2, GADD45A,
AL353771.1, CTH, ZRANB2, ZRANB2-DT, ENSG00000271618, NEGR1, AL513166.1, ERICH3, SNORD45C, MSH4, AC092813.2, ST6GALNAC3, FUBP1, DNAJB4, AC103591.3, GIPC2, ENSG00000271576, CTBS, ENSG00000284882, MCOLN3, C1orf52, AC092807.3, CCN1, ODF2L, GTF2B,
KYAT3, RBMXL1, GBP2, ENSG00000225446, LINC02609, ZNF644, CDC7, RN7SL653P, TGFBR3, BTBD8, RPAP2, GLMN, H3P3, RN7SL692P, DNTTIP2, ARHGAP29, CNN3, ENSG00000235501, TLCD4, TLCD4-RWDD3, PTBP2, DPYD, TRMT13, SASS6, GPR88,
VCAM1, AC093157.2, ENSG00000225938, S1PR1, RNU6-965P, NTNG1, GPSM2, TMEM167B, TMEM167B-DT, MYBPHL, AMIGO1, GNAI3, ENSG00000290117, GSTM4, EPS8L3, STRIP1, LOC105378895, ALX3, LINC01397, UBL4B, KCNC4-DT, CYMP-AS1, KCNA3, CD53, CHI3L2,
WDR77, ATP5PB, RNU6-792P, RAP1A, WNT2B, TAFA3, LINC01356, ENSG00000224167, LRIG2, LRIG2-DT, RSBN1, AL137856.1, OLFML3, ENSG00000270780, LOC100421116, NRAS, CSDE1, LOC112268234, VANGL1, SLC22A15, ATP1A1, ATP1A1-AS1, IGSF3, MIR942, TRIM45,
TENT5C, TENT5C-DT, TBX15, ENSG00000235595, ZNF697, LOC124904631, ENSG00000226067, ENSG00000281741, AC244453.2, AL592494.1, RNVU1-23, ENSG00000290121, RNVU1-2A, RNVU1-28, RNVU1-14, AC245014.3, NBPF20, GPHRA, NBPF25P, AC243547.2, HJV, RNVU1-6, ENSG00000233396, AC239799.2, NOTCH2NLA,
RNU1-151P, RNVU1-8, PRKAB2, ENSG00000180867, FMO5, BCL9, LOC128071544, GJA5, ENSG00000235988, RNU1-155P, RNVU1-2, MIR6077, RNVU1-27, SV2A, SF3B4, OTUD7B, PLEKHO1, ECM1, RN7SL600P, ENSA, LOC112268239, CTSS, CTSK, CERS2, AL590133.1,
C1orf56, AL592424.1, SEMA6C, ENSG00000289288, TIPE2, RFX5, RFX5-AS1, TUFT1, AL365436.2, SNX27, LINGO4, RORC, C2CD4D, THEM4, AL450992.3, S100A11, SPRR4, SPRR3, S100A9, S100A8, S100A7A, ENSG00000238279, S100A6, S100A5, S100A4,
S100A3, SNAPIN, ILF2, SLC27A3, GATAD2B, LOC101928059, CRTC2, MIR6737, AL358472.4, JTB, JTB-DT, RAB13, ENSG00000285641, RPS27, UBAP2L, LTAP1, HAX1, AL162591.2, PYGO2, ENSG00000271380, ADAM15, EFNA3, DPM3, TRIM46, KRTCAP2,
MUC1, THBS3-AS1, MIR92B, MTX1, GBA1, SCAMP3, ENSG00000246203, RIT1, UBQLN4, SLC25A44, PMF1, PMF1-BGLAP, GLMP, ENSG00000288835, IQGAP3, GPATCH4, HAPLN2, NES, AL590666.3, METTL25B, ISG20L2, MRPL24, AL590666.5, PEAR1, FCRL5,
FCRL1, CD1D, CD1C, OR10AA1P, SNHG28, LOC124904434, ENSG00000290105, RPL27AP2, DCAF8-DT, COPA, NCSTN, NHLH1, VANGL2, CD84, SLAMF1, AL121985.1, TSTD1, ENSG00000270149, ARHGAP30, UFC1, B4GALT3, FCER1G, PCP4L1, MPZ, AL592295.4,
AL592295.5, NOS1AP, UHMK1, UAP1, ENSG00000259788, DDR2, AL356441.1, MGST3, UCK2, TMCO1, AL358115.1, MIR921, FAM78B, ENSG00000234142, TADA1, MAEL, ILDR2, STYXL2, ENSG00000272205, MPZL1, GPR161, FIRRM, METTL18, ENSG00000288139, FMO1,
PRRC2C, ENSG00000213060, DNM3, ENSG00000270084, ZBTB37, GAS5, RABGAP1L-AS1, MRPS14, KIAA0040, AL008626.1, ENSG00000260990, AL590723.1, CLEC20A, C1orf220, RALGPS2, ENSG00000289432, ABL2, SOAT1, AXDND1, TOR1AIP2, TOR1AIP1, AL353708.3, LHX4, KIAA1614, AL162431.1,
AL355482.1, ENSG00000231684, GLUL, RGS8, SHCBP1L, APOBEC4, COLGALT2, C1orf21, RNU7-13P, RNF2, ENSG00000238061, HMCN1, BRINP3, BRINP3-DT, RGS1, ZBTB41, ENSG00000290127, C1orf53, NEK7, LOC124904478, KIF14, CAMSAP2, KIF21B, PKP1, TNNT2,
LMOD1, PPP1R12B, KDM5B, ADIPOR1, CYB5R1, BTG2, LAX1, SNRPE, LINC00303, LRRN2, RBBP5, ENSG00000235363, LEMD1, CDK18, ELK4, SLC45A3, PM20D1, AC244034.2, ENSG00000279946, IL24, FCMR, FCAMR, YOD1, PFKFB2, CD46,
ENSG00000289071, CD34, PLXNA2, G0S2, HSD11B1, SERTAD4, ENSG00000203706, AL034351.3, KCNH1, ENSG00000234233, RD3, AC105275.1, AL356310.1, LPGAT1, LPGAT1-AS1, AL606468.1, SNORA16B, AL360091.1, AC092803.2, ATF3, ENSG00000226036, FLVCR1, FLVCR1-DT, ENSG00000282718, GPATCH2,
SPATA17, TGFB2, ENSG00000232480, SLC30A10, BPNT1, IARS2, SNX2P1, ENSG00000231529, HLX, ENSG00000289142, HLX-AS1, LINC02817, AL513314.1, TAF1A, TAF1A-AS1, BROX, AIDA, DISP1, SEPTIN7P13, ENSG00000291068, RN7SKP49, DEGS1, CNIH3, CNIH3-AS2, ENAH,
ENSG00000289602, AC099066.1, EPHX1, ENSG00000272562, LINC01703, ENSG00000289348, STUM, LOC124904530, ENSG00000227711, ENSG00000215812, JMJD4, MIR5008, GUK1, IBA57-DT, OBSCN, OBSCN-AS1, LOC124904535, TRIM11-AS1, MIR6742, AL139288.1, ENSG00000215811, RNA5SP19, RHOU, RN7SKP276, NUP133,
ENSG00000223635, PGBD5, LOC124904544, AGT, ENSG00000223393, FAM89A, TRIM67, EGLN1, SIPA1L2, MAP10, NTPCR, AL360006.1, ENSG00000289305, SLC35F3, ENSG00000236244, COA6, COA6-AS1, AL161640.2, AL160408.2, ENSG00000228044, AL160408.5, ENSG00000282097, RN7SL668P, LINC02971, LNCATV,
AL732292.2, ENSG00000230026, MIR1537, AL139161.1, EDARADD, ACTN2, AL359764.3, FH, KMO, AKT3-IT1, AKT3, ENSG00000279774, SPMIP3, CATSPERE, COX20, BX323046.2, DRC8, ENSG00000272195, ENSG00000232793, AL591848.3, ENSG00000235021, ENSG00000235386, ZNF670-ZNF695, ZNF670, RNA5SP82,
OR2W5P, OR14I1, LYPD8, PGBD2, RNA5SP298, DIP2C, LARP4B, LARP4B-DT, IDI1, LINC00200, ADARB2, PFKP, ENSG00000289882, ENSG00000289994, KLF6, ENSG00000288755, AL513303.1, AC025822.2, RNU6-163P, ENSG00000291045, ENSG00000242147, ENSG00000270427, ENSG00000240180, FBH1, ANKRD16,
RBM17, ENSG00000201581, MIR3155A, MIR3155B, ENSG00000235141, ENSG00000278982, KIN, ATP5F1C, GATA3-AS1, GATA3, ENSG00000230322, ECHDC3, RNU6-1095P, SEC61A2, OPTN, CCDC3, ENSG00000289266, RPSAP7, RPP38, RPP38-DT, ITGA8, TRDMT1, HACD1, PLXDC2, LOC124902388,
MIR1915HG, AL358780.1, BMI1, AL158211.2, ENSG00000279819, RNA5SP304, MSRB2, ENSG00000286924, C10orf67, C10orf67-AS1, ENSG00000277563, PRTFDC1, AL512598.1, ENSG00000285859, GAD2, MASTL, YME1L1, ENSG00000290843, ODAD2, AL390866.1, WAC, ENSG00000254635, MIR938, RNU6-908P, ENSG00000289386,
JCAD, RN7SL241P, LOC105376478, ENSG00000289898, ENSG00000286694, ARHGAP12, KIF5B, CCDC7, ENSG00000286409, ENSG00000228816, NRP1, CCNY, ENSG00000271335, FZD8, MIR4683, ZNF248, ENSG00000236514, ENSG00000290535, SEPTIN7P9, LINC02632, RET, ENSG00000230555, ZNF239, ZNF485, CAP1P2,
ZNF32, ENSG00000224162, ENSG00000226808, LINC00841, ENSG00000237590, AL137026.3, EIF2AP4, ZNF22-AS1, ZNF22, ALOX5, WASHC2C, ENSG00000290460, BMS1P1, GDF2, ZNF488, ENSG00000254929, ENSG00000231906, AC060234.3, FAM170B, TMEM273, ERCC6, AC069547.2, ENSG00000226200, ASAH2B, AL589794.2,
UBE2D1, TFAM, BICC1, ANK3, ENSG00000254271, LOC124902436, MRPL35P2, DNAJC12, AL133551.1, ENSG00000234102, SLC25A16, TET1, TSPAN15, FAM241B, COL13A1, NPFFR1, LRRC20, EIF4EBP2, ENSG00000280401, ADAMTS14, PCBD1, LINC02622, UNC5B, CDH23, C10orf105,
ASCC1, ANAPC16, SNX19P4, CFAP70, MSS51, ENSG00000237139, USP54, AC073389.1, POFUT4, ENSG00000279689, CHCHD1, ENSG00000288823, CAMK2G, PLAU, AC063962.1, SAMD8, ZNF503-AS2, ENSG00000272692, AC010997.5, COX6CP15, KCNMA1, DLG5, ENSG00000233871, AL133481.3, SFTPA1,
AL512662.2, TMEM254, ENSG00000230091, ENSG00000226659, AC069540.2, GHITM, AL603756.1, CDHR1, ENSG00000278333, GRID1, OPN4, ENSG00000289258, ADIRF, ENSG00000271880, ENSG00000272734, AL136982.7, SHLD2, GLUD1, ENSG00000285257, NUTM2A-AS1, LINC00863, ANKRD22, KIF20B, AL157400.3, ENSG00000280560
